# regulation of transcription by glucose

Organism: Bos taurus
Source: Gene Ontology annotations
Aspect: biological process
Evidence codes: IBA biological aspect of ancestor; IEA electronic annotation

Any process involving glucose that modulates the frequency, rate or extent or transcription.

Genes annotated directly (3):
- RRP8 (ribosomal RNA processing 8): involved in, IBA; IEA
- SIRT1 (sirtuin 1): involved in, IEA
- SUV39H1 (SUV39H1 histone lysine methyltransferase): involved in, IEA

Further genes annotated to more specific terms (3):
KAT2B, MLXIPL, OGT

Identifier: GO:0046015
Parent terms: is a regulation of DNA-templated transcription
Child terms with annotated genes: regulation of transcription from RNA polymerase II promoter by glucose (3); positive regulation of transcription by glucose (3)
